Organism: Mus musculus
Source: Gene Ontology annotations
Aspect: molecular function
Evidence codes: EXP inferred from experiment; IBA biological aspect of ancestor; IDA direct assay; IMP mutant phenotype; ISO sequence orthology; NAS non-traceable author statement

Genes annotated directly (8):
- Kctd8 (potassium channel tetramerisation domain containing 8): enables, IBA; ISO
- Gabrb1 (gamma-aminobutyric acid type A receptor subunit beta 1): enables, EXP (occurs in Schaffer collateral - CA1 synapse) PMID:11498050; EXP (occurs in GABA-ergic synapse; occurs in hippocampal formation) PMID:11498050; IDA (occurs in Schaffer collateral - CA1 synapse) PMID:11498050; IDA (occurs in GABA-ergic synapse; occurs in hippocampal formation) PMID:11498050; 2 more
- Grm1 (glutamate receptor, metabotropic 1): enables, EXP (occurs in Schaffer collateral - CA1 synapse) PMID:11487615; EXP (occurs in glutamatergic synapse; occurs in hippocampal formation) PMID:11487615; IDA (occurs in Schaffer collateral - CA1 synapse) PMID:11487615; IDA (occurs in glutamatergic synapse; occurs in hippocampal formation) PMID:11487615
- Adrb1 (adrenergic receptor, beta 1): enables, EXP (occurs in Schaffer collateral - CA1 synapse) PMID:10595521; IDA (occurs in Schaffer collateral - CA1 synapse) PMID:10595521; IMP (occurs in Schaffer collateral - CA1 synapse) PMID:10595521
- Gabbr1 (gamma-aminobutyric acid type B receptor subunit 1): enables, IDA PMID:10075644; IMP PMID:10075644; NAS PMID:10075644; EXP (occurs in Schaffer collateral - CA1 synapse) PMID:11498050; 5 more
- Kctd16 (potassium channel tetramerisation domain containing 16): enables, IBA; ISO
- Kctd12 (potassium channel tetramerisation domain containing 12): enables, IDA (occurs in GABA-ergic synapse; occurs in hippocampal formation) PMID:20400944; IMP (occurs in GABA-ergic synapse; occurs in hippocampal formation) PMID:20400944; IBA
- Kctd12b (potassium channel tetramerisation domain containing 12b): enables, IDA (occurs in GABA-ergic synapse; occurs in hippocampal formation) PMID:20400944; IMP (occurs in GABA-ergic synapse; occurs in hippocampal formation) PMID:20400944

Further genes annotated to more specific terms (6):
Chrm1, Chrm2, Chrm3, Chrm4, Chrm5, Gpr158

GO term: G protein-coupled neurotransmitter receptor activity
Combining with a neurotransmitter and transmitting the signal across the membrane by activating an associated G-protein; promotes the exchange of GDP for GTP on the alpha subunit of a heterotrimeric G-protein complex.
Identifier: GO:0099528
Synonyms: G-protein coupled neurotransmitter receptor activity
Parent terms: is a G protein-coupled receptor activity; is a neurotransmitter receptor activity
Child terms with annotated genes: G protein-coupled acetylcholine receptor activity (5); G protein-coupled glycine receptor activity (1)
